microRNA set: mir-4773
Organism: Homo sapiens
Source: miEAA, miRBase Family precursor

microRNAs (2):
hsa-mir-4773-1, hsa-mir-4773-2
